Organism: Homo sapiens
Source: Harmonizome dataset GeneSigDB Published Gene Signatures
Set type: PubMedID
Association: gene-PubMedID associations by PubMedID of publication reporting gene signature
Measurement: association by data aggregation

Genes (213):
ABI1, ACAP3, ACVR1, AGFG1, ALDH7A1, ALG5, ALPK2, ANKRD22, ANXA5, ASCC3, ASPH, ATG12, ATP2C1, ATP5F1A, BAIAP2, BIRC2, BIRC6, C1QC, CAMLG, CCL13, CCNI, CD2AP, CD40LG, CDC50A, CDK1,
CDK7, CES1, CES5A, CFL2, CHST7, CLIC2, CNN3, COL11A1, COMMD10, COMMD8, COX7A2, CPN2, CPTP, CPVL, CRY2, CXCL1, CYP51A1, DCTD, DCUN1D5, DDX46, DECR1, DNAI4, DNAJC2, DPCD, DSC3,
EIF4E, EPHA6, EPS15, ERGIC2, ESM1, ETV1, FEM1B, FIP1L1, FOXJ3, FRZB, GALNT2, GALNT5, GCA, GEM, GJD4, GK, GLRX, GNPNAT1, GRB10, GRK5, GRM3, GRP, GRSF1, GSR, GTSE1,
HAUS8, HSD17B10, HSPA4L, HTR2A, HUS1, IL13RA1, IL15, INTS8, IQSEC1, ISOC1, KCNJ8, KDM1A, KLHL5, KPNA5, L2HGDH, LAMTOR5, LARP7, LIPF, LMBR1, LMO7, LORICRIN, LPAR1, LPCAT4, LRCH1, LRP2,
LRP6, LRRC42, LRRTM4, LSM10, MAN2B2, MAPK1IP1L, MBTPS2, MCUB, MED27, MFSD8, MGP, MMP1, MMP10, MMP3, MOCS1, MRPS6, MTIF3, MTMR1, MYF5, NAGA, NDUFB1, NECAP2, NEK1, NIP7, NIT2,
NPC2, NTRK3, NUP188, NUP50, OMG, OSBPL3, PAM, PCNA, PDE4B, PDE4D, PDS5A, PEBP1, PHC1, PHEX, PIK3CA, PKP4, PLEKHA3, PPEF1, PPFIBP1, PPM1A, PRDX3, PRKCE, PRPS2, PRTFDC1, PTPRD,
PXK, RAB23, RASSF2, RBM38, RBMS3, RECQL, RGS5, RIBC1, RNGTT, SCG5, SCN10A, SDC2, SEC11C, SEC24B, SERINC1, SERPINE2, SESN1, SETDB2, SGIP1, SLC12A2, SLC25A30, SLC25A40, SLC32A1, SLC38A2, SLCO5A1,
SLU7, SMOX, SMR3B, SNCA, SORL1, SRSF11, STAU2, STX3, SZRD1, TAF9, TBC1D23, TGFBR1, THAP2, THG1L, TLX1, TMEM123, TMEM230, TNFAIP8, TRA2A, TRMT1L, TSN, TSPAN3, TTC39A, TTN, TXNDC9,
UBE2E3, UCK1, UPP1, USP53, VAMP4, VSIG10, VSIG4, WDR44, ZBTB40, ZHX3, ZMYM5, ZNF415, ZNF449

Gene set: 16715129-SuppTable5
Study: PMID:16715129
Link: http://genesigdb.org/genesigdb/signaturedetail.jsp?signatureId=16715129-SuppTable5
